Disease: Gerstmann-Straussler-Scheinker syndrome
Species: Homo sapiens
Database: Alliance of Genome Resources disease annotations
Description: A prion disease characterized by adult onset of memory loss, dementia, ataxia, and pathologic deposition of amyloid-like plaques in the brain.
Identifier: DOID:4249
Synonyms: cerebellar ataxia, progressive dementia, and amyloid deposits in CNS; cerebral amyloidosis with spongiform encephalopathy; Gerstmann-Straussler disease; Gerstmann-Straussler diseases; Gerstmann-Straussler inherited spongiform encephalopathy; Gerstmann-Straussler-Scheinker disease
Parent terms: is a dementia; is a prion disease; is a Nervous System Heredodegenerative Disorders
Evidence codes: IAGP association of genotype and phenotype; IEA electronic annotation

Associated genes (1):
- PRNP (prion protein (Kanno blood group)): implicated, IAGP | implicated via orthology, IEA based on Prnp (Mmu)
